Organism: Homo sapiens
Source: Harmonizome dataset HMDB Metabolites of Enzymes
Set type: metabolite
Association: protein-metabolite associations by manual literature curation
Measurement: association by literature curation

Genes (108):
CDS2 PNLIPRP2 TRPC7 MOGAT1 RASGRP4 PLPP2 PITPNM1 CDC42BPG PLEKHM3 PLCD3 PRKCI CEL AWAT1 ROCK2 VAV3 PLCH2 TNS2 KSR1 PRKD3 SGMS1 RAPGEF2 AWAT2 ARAF SLC27A1 PRKCZ
DGAT1 GAL3ST1 AGK STAC3 DGKI LIPF RASGRP1 BRAF PLCD1 PNPLA4 MOGAT3 MYO9B CDS1 PRKD2 PCYT1A LIPG DGKD PLCG1 GMIP PRKCD PLCB3 DAGLB DEF8 SGMS2 MOGAT2
ARHGEF2 UNC13C PLCH1 KSR2 PNPLA3 TRPC3 DGKA LIPC ROCK1 PNLIPRP1 PLPP3 CDC42BPA PRKCB PRKCE LIPE PLCE1 CDIPT DGKE PLCG2 DGKK PRKD1 RASGRP2 PRKCH DGKQ PLCB1
PLCB4 ARHGAP29 DGAT2 PRKCQ PRKCA PLCD4 PNLIPRP3 UNC13A PNPLA2 DAGLA CIT PRKCG PGS1 PLCZ1 PLEKHM1 ARHGEF28 DGKH PLPP1 PLCB2 RASSF1 VAV2 LPL DGAT2L6 DGKB CDC42BPB
AKAP13 PNLIP TRPC6 UNC13B RAF1 CHPT1 ARHGAP45 DGKG

Gene list: DG(15:0/0:0/22:6n3)
Link: http://www.hmdb.ca/metabolites/HMDB56008
